NKRF (NFKB repressing factor)
Homo sapiens, ChEA3, GTEx co-expression library

Content: the 300 genes whose expression follows the factor's most closely across GTEx samples

Co-expressed genes (300):
CACYBP, BAG4, RAB39B, CDK5R1, MAP2K4, GPRASP3, GABRG2, MLLT11, TSPYL4, NAP1L2, PABPC1L2B, YWHAG, MAGEE1, SV2A, SYNGR3, LYSMD2, NAPB, PABPC1L2A, INA, NSF, NECAP1, RTN1, CTXN2, NAP1L5, NAP1L3,
LRRTM2, SLC4A10, ACOT7, SULT4A1, MYO5A, PPP2CA, OLFM3, AASDHPPT, AAK1, ATCAY, SYP, CELF4, RAB3A, CYFIP2, CLVS1, FAM234B, TAGLN3, TMEM59L, PITHD1, ATP6V0A1, KCNIP4, KIF3C, RTN3, RALYL, MANEAL,
ATP6V1A, SVOP, KIF3A, GAP43, SYNJ1, GLRB, SYN1, KIAA1549L, INPP5F, FBLL1, HSPH1, FAIM2, MAP7D2, GNG3, PRKAR1B, PNMA2, SYT1, WDR7, NKIRAS1, RAB6B, CCDC184, SMIM13, CALHM1, MAP2, TUBB2A,
SYT3, R3HDM1, GABRA3, RGS7, GDAP1L1, SEZ6L, SNAP91, PREPL, GRIA2, SGTB, GABBR2, SLC6A17, TM2D3, CCSAP, CHRNB2, RAB3C, UCHL1, MOAP1, MAPT, CDK5, GDAP1, GPRIN1, SYT13, C1orf52, GPR19,
SCAMP5, TVP23A, TERF2IP, FBXO41, FSD1, SLC9A6, YWHAH, ZDHHC22, B4GALT6, PNMA8B, PPP3R1, PRKACB, VMA21, PNMA8A, FRRS1L, TAOK3, MYT1L, ADD2, APBA1, ELAVL4, CEP15, NRSN1, STMN2, SEPTIN3, BEX5,
OLA1, GRIN1, DPF1, BRINP1, HTR5A, NAPG, ATP2B3, LINC01963, DLGAP1, HECW1, UBE2V2, UBQLN2, FAM171A2, MAP1A, ERC2, DNAJC6, CELF5, MIR124-2HG, LHFPL4, ACTL6B, GAD1, BEND6, BCAS2, TERF2, MAP2K1,
STMN3, KRT222, ZNF804A, ANKRD34C-AS1, PRRT1, PRRT3, GPRASP2, TRIOBP, ASIC2, B4GAT1, VAMP2, LINC02389, SYN2, GRM7, GABRA1, ADGRA1, HPRT1, RPH3A, NELL2, DNM1, LRFN2, PLPPR5, VSNL1, CEND1, SNAP25-AS1,
GDI1, MTMR7, PGM2L1, CDH10, CAMTA1, RNF187, APBA2, SNCB, PACSIN1, AMPH, FRMPD4, C11orf87, MAGEE2, TCEAL7, NEXMIF, RIMKLA, LIMK1, SCN2B, PDXP, GABRB3, ASTN1, ATP1A3, BTBD8, SLC6A15, KLC1,
ZNF365, LRRTM3, TSPYL1, YWHAB, FAM120A2P, RNFT2, EID2B, KBTBD6, HPCAL4, VSTM2A, PIANP, SNU13, MAPK9, VWC2L, CLEC2L, GDPD1, KIAA0319, B3GNT4, KIF1A, LINC01234, CDK5R2, ATL1, SLC12A5, SCN3A, LAPTM4A,
NALF1, RELL2, ATRAID, C2orf80, TTBK1, RIMS3, SCN1A, C2CD2L, DYNC1I1, NOS1AP, ORC4, SCAI, OPCML, FAM81A, WDR47, REEP2, SMIM18, MZT1, ATP2B1-AS1, GPHN, PAK1, GRIA3, CACNG7, TMEM130, CNTNAP2,
ARL6IP1, C1orf216, SERPINI1, ANP32E, SORCS3, RAB6A, RASGRP1, BEX1, LINC00641, CALM1, NRG3, LASP1NB, UBE2K, RIPPLY2, IDS, EIPR1, DNAJC7, SGSM1, SFXN1, PRDM12, BRSK1, CALM3, SLC7A14, RHEBL1, PFN2,
SMIM17, ELMOD1, VSTM2A-OT1, SNX10, CIT, TCEAL6, FAM169A, RUNDC3A, TMEM132D, DACH2, GABRB2, DLG2, CSRNP3, LINC01122, MBLAC2, CHN1, PSMD10, KIF21A, SV2B, TUBB3, UCHL5, HTR5A-AS1, NYAP1, NRCAM, EFNB3
